GO term: acetyl-CoA C-myristoyltransferase activity
Species: Mus musculus
Database: Gene Ontology annotations
Description: Catalysis of the reaction: myristoyl-CoA + acetyl-CoA = 3-oxopalmitoyl-CoA + CoA.
Identifier: GO:0050633
Parent terms: is a myristoyltransferase activity
Aspect: molecular function
Evidence codes: IEA electronic annotation; ISO sequence orthology; ISS sequence or structural similarity

Genes annotated directly (4):
- Acaa1a (acetyl-Coenzyme A acyltransferase 1A): enables, IEA; ISS; ISO
- Acaa1b (acetyl-Coenzyme A acyltransferase 1B): enables, IEA; ISS; ISO
- Hadhb (hydroxyacyl-CoA dehydrogenase trifunctional multienzyme complex subunit beta): enables, ISS; IEA; ISO
- Scp2 (sterol carrier protein 2, liver): enables, IEA; ISS; ISO
